Organism: Dictyostelium discoideum
Source: Gene Ontology annotations
Aspect: molecular function
Evidence codes: IBA biological aspect of ancestor

Genes annotated directly (1):
- DDB_G0277163 (hypothetical protein): enables, IBA

GO term: glycerate 2-kinase activity
Catalysis of the reaction: D-glycerate + ATP = 2-phospho-D-glycerate + ADP.
Identifier: GO:0043798
Synonyms: D-glycerate 2-kinase activity
Parent terms: is a kinase activity; is a phosphotransferase activity, alcohol group as acceptor
